gga-miR-6659-3p
Gallus gallus, miRDB v6.0

Method: targets predicted by MirTarget, scored from 50 to 100; a score above 80 is most likely real

Predicted targets, score 80 to 90 (66):
AGPAT5 AKR1E2 AMOTL1 ATP6V0A2 BAK1 BCL7A BNIP2 BTNL13 C11orf58 C4H4ORF46 CAMSAP2 CCDC6 CCDC88A CFAP58 CFL2 CHIC1 COL18A1 EIF4A2 EMX2 FADD FAM78A FAN1 FOXI2 GFOD1 GRAMD1B
GTF2A1 HTR7 KDM3B KLF6 KLF7 LCOR LDB3 LOC423629 LRAT LRP12 MED26 NARS2 NDST2 NKX6-2 NRG1 ONECUT2 PAK1IP1 PDCD10 PGAM1 PPP2R5D PRKCA RAB14 RAPGEF4 RAVER2 RBM27
RBM38 RPIA SCN3A SEMA6A SH3KBP1 SLIT3 SNRPD3 SPPL2A ST8SIA1 SUSD2 SYAP1 TRMT1L UBAP2 UGGT2 UPF3B ZEB1

Predicted targets, score 90 to 100 (28):
ATP2B1, BLOC1S4, CELF6, CHD9, CLOCK, CPEB2, DENND3, DGKD, EMP2, FAM76B, GLRA2, GRIA2, LOC100857686, MEF2A, PBX1, PEDS1, SCN8A, SCRG1, SEC14L5, SLC44A1, SLC8A3, SNAI2, STON2, TBL1XR1, THEMIS,
VCAN, VSTM2B, ZFHX4

Transcript models since retired from RefSeq, score 80 or more (63):
- XM_015292024
- XM_015292379
- XM_015286008
- XM_015293586
- XM_015287982
- XM_015293608
- XM_421970
- XM_004941945
- XM_015294789
- XM_015277524
- XM_015294724
- XM_004942131
- XM_015300189
- XM_004939917
- XM_015293607
- XM_015291426
- XM_015287984
- XM_015293605
- XM_015293610
- XM_004948504
- XM_004944798
- XM_015300258
- XM_015296276
- XM_015286694
- XM_414501
- XM_015287981
- XM_015279063
- XM_015284454
- XM_015293604
- XM_015287987
- XM_015277519
- XM_015285083
- XM_015283234
- XM_004942686
- XM_015280586
- XM_015287990
- XM_015290354
- XM_015288987
- XM_015288395
- XM_015292484
- XM_004948955
- XM_015289611
- XM_015293609
- XM_004944797
- XM_015275975
- XM_015300259
- XM_015289832
- XM_015287983
- XM_015283334
- XM_015294578
- XM_015285396
- XM_015294172
- XM_015291368
- XM_015281938
- XM_004937195
- XM_015293380
- XM_424596
- XM_015292386
- XM_015280584
- XM_015290241
- XM_015293582
- XM_015287988
- XM_015291427
